Organism: Homo sapiens
Source: miEAA, miRTarBase mature

microRNAs (3):
hsa-miR-192-5p, hsa-miR-335-5p, hsa-miR-215-5p

microRNA set: GALNT12
